Disease: Other lesions of median nerve
Species: Homo sapiens
Database: DisGeNET, all sources
UMLS: C0154742
Class: Pathologic Function

Score 0.1 to 0.3 (8):
- ERBB2 (erb-b2 receptor tyrosine kinase 2)
- ERBB3 (erb-b2 receptor tyrosine kinase 3)
- ERBB4 (erb-b2 receptor tyrosine kinase 4)
- NRG1 (neuregulin 1)
- MT1A (metallothionein 1A)
- MT2A (metallothionein 2A)
- MT3 (metallothionein 3)
- NPY (neuropeptide Y)
